Transcription factor: NR2C1 (nuclear receptor subfamily 2 group C member 1)
Species: Homo sapiens
Database: ChEA3 tissue library, innate immunity
Content: genes co-expressed with the factor in samples of this tissue

Co-expressed genes (300):
RPL7P44 AKAP19 POU5F2 CROCCP2 RP11-687F6.4 FBXL4 ZNF75D HMCN2 RP11-391L3.5 ELMOD3 DHFR2 SUSD5 EDRF1 PROCA1 P2RX5 HSFY1 RPEP4 AC005776.1 SHISA8 SDR16C6P KLHL31 RP11-1212A22.7 RPL7AP2 RP11-793H4.1 RPEL1
RP11-645C24.6 H1-9P EVX2 RP11-147L13.7 RP11-98D18.7 ACTG1P22 RP11-60E8.3 DEFB135 ZNF813 MT1P3 CTD-2036J7.1 AC002519.6 AC074338.4 HMGB1P9 CTD-3233P19.8 ZNF807P JMJD7-PLA2G4B TSSK3 USP17L23 USP17L7 RP11-763B22.7 RP11-67P15.1 PCDHGA7 RP3-370M22.8 AC098831.4
RP11-193H5.8 RPS4XP9 OACYLP RP3-399J4.4 RP11-190C22.1 BRI3BPP1 RP11-111F5.2 RP11-680E19.1 EIF3LP2 RP11-342M3.2 RP11-420K14.6 RP11-539G18.1 SULT1E1 AC002075.4 BMS1P16 PARGP1 WNK4 PFN1P3 SGCA RP11-295B17.6 RP11-927P21.5 TACR1 ULK4P2 AC108938.5 PLGLB2
CEP57L1 IGHV3-53 STAG3L4 RPL23AP3 IFNWP2 CTD-3145H4.1 PNLIPP1 SLC30A10 RPL12P29 ST6GAL1 UGT2B7 LRRC34 UGT1A7 ABCB11 ZNF468 TRIM60P18 LMNTD1 RP11-219A15.1 C1orf210 SPAAR SLC4A9 TNPO1P1 ZFP37 GRM7 AKR1B10P2
CTCFL ZNF430 TEKT3 DENND6A KATNB1 TMPRSS11BNL FTLP6 SPRY3 FBXO40 GP2 ITPRID1 FGF22 AP1G2 ZNF587P1 MESP1 FAM163A LTV1 SCML4 RP11-311P8.2 TMEM40 AL513412.1 CCDC73 GPR18 AC009487.6 USP26
PLGLB1 PALS2 NPM1P34 TTC27 RAD1 ZNF454 CCDC192 PFN1P2 DAAM2 COL20A1 INSC SSX5 TMSB10P1 ODAD1 ERMARD SIPA1L3 INTS6L CCDC141 RAD9B ZNF236 RP11-318G8.2 FRMPD3 SELE RPL21P39 TMEM154
ST7L AC007326.1 BP-21201H5.1 DYNC1I1 CD79B SACK1C TLCD4 RP11-927P21.7 DUX4L37 COA5 RP11-1023L17.1 ATP5MGL RP13-93L13.2 RPL23AP2 IGHG1 RPL5P3 AC009967.3 RPS11P5 AP4B1 ZNF215 FTLP10 GTF3C3 NTN5 LRRC37A17P ADGRD2
RP13-104F24.1 RP11-365F18.3 DMGDH MASP2 ZFAND1 RPL21P33 LURAP1 ZMYM6 USP17L2 BHMT2 RP11-179A10.2 LRRC37A4P AFG1L INPP5B C10orf143 ASMT CENPI MRLN RP11-34P1.1 KANSL3 RP11-367G18.2 RP11-692N5.2 TBC1D23 IL16 SLC22A9
ANXA13 AC013474.4 IGHV1-24 FBXL20 B3GLCT MIA2 IGFL4 WDR72 BANK1 SPTB RPL7AP30 DPH6 SLC35C1 ABHD12B GALNTL5 ATP6V1G1P7 POU5F1B GTF2H2C TMEM210 RSRP1 DCDC1 NIF3L1 AC012454.4 MIS18BP1 VWA7
IGKC EEF1A1P3 STX7 TNFRSF13C RP4-635E18.9 EFHC2 ABCA17P TSSK2 RP11-1305N21.3 RPL21P122 RP11-177B4.1 RP11-483G21.3 ZNF578 YBX1P10 PTPRB CFAP299 PDILT TRAPPC2 SMARCAL1 RPL21P135 RP11-526D8.11 KLC3 RP11-849H4.2 MCPH1 C1orf167
PDK2 CLCN6 RP5-1000K24.2 RP11-1109M24.14 RP1L1 AC006386.1 AC012005.1 TOE1 ZNF969P TRBJ2-7 SMAGP TAS2R4 ZNF662 RSPH10B2 SSPN RC3H2 DAPK2 PRMT8 RPL9P7 CLLU1 ANKRD36BP1 RP11-351I24.3 MAP3K15 RSPH10B ZNF674
RP11-1277A3.2 NPAP1 ACOXL NPC1L1 NUAK2 AL049794.1 RP11-730A19.5 ADAT2 MPHOSPH9 SLC7A9 AKR1D1 RFT1 RALGAPA1 IGHD MCCC2 SH3TC2 DUX4L50 LYPD6B ZSCAN25 SEC14L3 CTSE DMC1 FASTKD3 EPB41 RP5-1063M23.3
